# SPIB (Spi-B transcription factor)

Organism: Homo sapiens
Source: ChEA3 tissue library, circulatory
Content: genes co-expressed with the factor in samples of this tissue

Co-expressed genes (300):
SPN, C5AR2, TMEM213, HCAR1, KIF6, MRPS17P1, TCF23, PRSS27, ZNF556, GREB1, CFAP74, SLC14A2, SAG, TSPAN10, NANOG, FRRS1L, FAM227A, CYP4F8, RHD, KCNA7, CTC-281F24.3, TRIM73, FAM221A, C3orf62, SLC24A4,
RP11-586D19.1, PLEKHD1, CFAP97D1, SLC27A5, ZNF774, ZNF383, ZNF101, ZC3H12D, AP4S1, NPFFR1, ZNF382, HERC2P8, OPRD1, RP11-1016B18.1, MCF2L2, ZNF793, FBXO27, PRDM7, FCAR, MLANA, KLHL33, HERC2P5, CFAP92, LILRA2, KIR3DX1,
ADGRF1, IYD, SLC35E3, SH2D3A, RNF125, SRGAP3, CD226, CTCFL, GPR82, PCBD2, WDR31, ANXA13, RP11-153I24.5, ZNF665, CCDC88B, CHRNA7, GFI1B, SIDT1, C2orf92, KIN, SPIRE2, ADCY2, TMEM266, SFXN2, HYCC2,
TMEM236, MYCBPAP, ZNF554, SACK1F, METTL21A, NIBAN3, DMAC2L, LAX1, DISP2, SPRYD4, OPRM1, NECTIN4-AS1, AC009060.1, SLC9A4, CATSPERG, ZKSCAN3, GPR83, ZNF345, ZNF430, PDE6A, ZNF891, RP11-111M22.2, HLA-DQA1, ITK, SNX29P2,
AC109486.1, GRAMD4P3, LRRC74B, PATL2, ZNF273, CATSPER2, YWHAQP5, RP11-307A17.2, RPS6KA5, SLC71A3P, OR7D2, SLC30A2, GPLD1, UGT1A1, C4orf36, ACSBG1, AC156455.2, SEC14L5, GLB1L3, CCDC38, LINS1, GNRHR2, BDH1, NWD1, CYTH4,
FAM153B, RP11-551L14.4, FBXO48, TRIM52, C2orf81, PRRG4, ZNF431, YAF2, WFDC1, SLC4A5, CTD-2206N4.4, DLEU1, SUZ12P1, WHAMMP3, GYG2P1, C15orf40, RP11-386I23.1, ZNF527, TRMT10B, GPR85, SFMBT2, GABPB2, ZNF675, RP5-1000K24.2, TYW5,
PPP2R5C, ZNF969P, C12orf76, RILPL2, PAG1, GCSAML, FGD2, CASP8, CLEC7A, INAVA, ANKUB1, SGK3, GIPR, AC010287.1, SCIMP, NCKAP1L, HINFP, PROM2, PTBP2, NPIPB4, FUT2, SVOP, ZNF674, PGBD4, SYCP3,
IKZF3, ZNF506, ARL17B, FER1L5, BBIP1, FBXL18, DUSP28, ACBD7, CCL22, TMEM161B, CDH7, LILRA6, AL596220.1, MYO1F, ACSM2B, ZNF566, UPB1, CDC20B, SDK2, RP11-229P13.2, UNC13C, CCDC200, AC008914.1, PLXDC1, DOCK8,
TMEM116, ATXN3, ABHD12B, MTO1, RPS20P22, MGAT4C, TUT4, AP003068.18, CCDC30, ADGRG2, ZFP82, ZNF611, ZNF713, HAMP, MDM4, GVQW1, KLRD1, INTS6, RP11-44F14.1, SEC14L6, PIAS2, TOGARAM2, GTF2IP7, FZD3, ZBTB25,
POTEH, VENTX, KIAA1958, PAPOLG, CA5A, FOXL2NB, GSG1, GPR155, CTD-2026D20.3, RGMA, SLC13A5, RP11-153M7.3, CAPS, ZNF483, SLFN12L, ASPA, ZNF493, ACSL6, SCIN, MAP3K13, CTD-2554C21.2, ADGRE2, RP11-226E21.4, MED28, ZFP42,
C16orf54, USP8, CDKL5, B3GALT5, ZNF37BP, HELB, CTD-2311M21.2, ARHGAP15, TMC4, ZNF8, AC073333.1, ARIH1, DCDC1, ZNF440, TCEANC, LAIR1, SYTL1, SV2B, SAR1B, CYP27C1, ANKRD12, RP11-455G16.1, SLA, CD84, HMGN2P46,
GNG4, IDO2, ZNF519, SSTR2, RP11-33B1.1, FLVCR1, NFAM1, RP11-347C12.1, RASSF6, KCNMB1, SYT5, ZNF396, SCAND2P, TESPA1, HYKK, UBE3D, ZNF766, GTF2IRD2, SCN3B, RSKR, RP11-346I3.2, RFFL, IL21R, DDX50P1, RGR
